Organism: Mus musculus
Source: Gene Ontology annotations
Aspect: cellular component
Evidence codes: IBA biological aspect of ancestor; IDA direct assay; IEA electronic annotation; ISO sequence orthology; ISS sequence or structural similarity; TAS traceable author statement

Genes annotated directly (10):
- Arhgef25 (Rho guanine nucleotide exchange factor 25): is active in, IBA
- Bsn (bassoon): located in, ISO PMID:9679147
- Dusp21 (dual specificity phosphatase 21): located in, ISS PMID:18385140
- Gfra1 (glial cell line derived neurotrophic factor family receptor alpha 1): located in, TAS PMID:10331972
- Kalrn (kalirin, RhoGEF kinase): is active in, IBA
- Nmnat2 (nicotinamide nucleotide adenylyltransferase 2): located in, IDA PMID:20943658; IDA PMID:23995269
- Pde4a (phosphodiesterase 4A, cAMP specific): located in, ISO
- Rph3a (rabphilin 3A): located in, ISS; ISO
- Stxbp5 (syntaxin binding protein 5 (tomosyn)): located in, IEA
- Trio (triple functional domain (PTPRF interacting)): is active in, IBA

Further genes annotated to more specific terms (191):
Akap9, Amph, Ank2, Ap2b1, Ap2m1, Ap2s1, Apc, Apc2, Apoe, Arap1, Arsa, Art2b, Atg13, Atg14, Atm, Atp2a2, Atp6v1a, Atp6v1b1, Atp6v1b2, Atp6v1c1, Atp6v1d, Atp6v1e1, Atp6v1f, Atp6v1g1, Atp6v1g2,
Atp6v1h, Atr, Becn1, Becn2, Bin1, Btbd8, C1qa, C1qb, C1qc, Cabp1, Cadps, Cdh1, Cdh10, Cdh11, Cdh12, Cdh13, Cdh15, Cdh17, Cdh18, Cdh19, Cdh2, Cdh20, Cdh22, Cdh23, Cdh24,
Cdh26, Cdh3, Cdh4, Cdh5, Cdh6, Cdh7, Cdh8, Cdh9, Cdhr18, Cltc, Cnksr2, Cnr2, Coq2, Coq3, Coq4, Coq5, Coq6, Coq7, Coq8a, Crkl, Ctbp1, Ctnna1, Ctnna2, Ctnnb1, Ctnnd1,
Cyth1, Cyth2, Dchs1, Dgkb, Dgki, Dnajc6, Doc2a, Doc2b, Dtna, Dusp18, Emc2, Farp1, Fbxo2, Fgf22, Gna11, Gna12, Gna13, Gna14, Gna15, Gnai1, Gnai2, Gnai3, Gnal, Gnao1, Gnaq,
Gnas, Gnat1, Gnat2, Gnat3, Gnaz, Gnb1, Gnb2, Gnb3, Gnb4, Gnb5, Gng10, Gng11, Gng12, Gng13, Gng14, Gng2, Gng3, Gng4, Gng5, Gng5c, Gng7, Gng8, Gngt1, Gngt2, Gphn,
Gpr88, Gripap1, Gtpbp6, Gtpbp8, Jak1, Jak2, Jak3, Jup, Magi2, Mcf2l, Mtg2, Myd88, Nbea, Nod2, Nptx2, Nrbf2, Nucb1, Olfm1, Olfm2, Olr1, Pde10a, Phb1, Picalm, Pik3c3, Pik3ca,
Pik3cb, Pik3cd, Pik3cg, Pik3r1, Pik3r2, Pik3r3, Pik3r4, Pik3r5, Pik3r6, Plekha4, Ppl, Ppp1r9b, Rab13, Rb1cc1, Rims1, Rnf10, Ryr1, Ryr2, Sarm1, Scrib, Scube2, Sgta, Snap25, Snap29, Snap91,
Snx1, Snx10, Stxbp1, Syn1, Syn2, Syn3, Tenm2, Tgm3, Tiam1, Tirap, Tprg1l, Ulk1, Uvrag, Vinac1, Vwc2, Zfyve1

GO term: extrinsic component of membrane
The component of a membrane consisting of gene products and protein complexes that are loosely bound to one of its surfaces, but not integrated into the hydrophobic region.
Identifier: GO:0019898
Synonyms: extrinsic to membrane; peripheral membrane protein
Parent terms: is a cellular anatomical structure; part of membrane
Child terms with annotated genes: phosphatidylinositol 3-kinase complex (19); extrinsic component of plasma membrane (131); extrinsic component of organelle membrane (45)
